regulation of catalytic activity
Mus musculus, Gene Ontology annotations

Any process that modulates the activity of an enzyme.

Identifier: GO:0050790
Synonyms: regulation of enzyme activity
Parent terms: is a regulation of molecular function
Child terms with annotated genes: regulation of endodeoxyribonuclease activity (2); positive regulation of catalytic activity (457); negative regulation of catalytic activity (257); regulation of adenylate cyclase activity (30); regulation of hydrolase activity (238); regulation of transferase activity (431); regulation of oxidoreductase activity (52); regulation of ribonuclease activity (8); regulation of deacetylase activity (2); regulation of RNA helicase activity (1)
Aspect: biological process
Further genes annotated only to more specific terms: 751
Evidence codes: IDA direct assay; IMP mutant phenotype; ISO sequence orthology; ISS sequence or structural similarity

Genes annotated directly (26):
- Capn1 (calpain 1): involved in, ISS; ISO
- Dbndd2 (dysbindin domain containing 2): acts upstream of or within, IMP PMID:18096156
- Fabp1 (fatty acid binding protein 1, liver): acts upstream of or within, IMP (part of response to fatty acid; occurs in hepatocyte; has input Ppara) PMID:19285478
- Becn1 (beclin 1, autophagy related): acts upstream of or within, IMP PMID:22493499
- Fdx1 (ferredoxin 1): involved in, ISO
- Sod2 (superoxide dismutase 2, mitochondrial): acts upstream of or within, IMP PMID:9927656
- Bcl2 (B cell leukemia/lymphoma 2): acts upstream of or within, IMP (regulates catalytic activity) PMID:9681465
- Bbln (bublin coiled coil protein): acts upstream of or within, IMP PMID:32569872
- Gusb (glucuronidase, beta): acts upstream of or within, IMP PMID:21944884
- Hfe (homeostatic iron regulator): acts upstream of or within, IMP (has input Xdh) PMID:32239172
- Prkag1 (protein kinase, AMP-activated, gamma 1 non-catalytic subunit): involved in, ISO
- Rnf180 (ring finger protein 180): acts upstream of or within, IMP PMID:23926250
- Mfsd8 (major facilitator superfamily domain containing 8): acts upstream of or within, IMP PMID:35087090
- Prkag2 (protein kinase, AMP-activated, gamma 2 non-catalytic subunit): involved in, ISO
- Abcc1 (ATP-binding cassette, sub-family C member 1): acts upstream of or within, IMP (has input Ltc4s) PMID:11238654
- Fxyd3 (FXYD domain-containing ion transport regulator 3): acts upstream of or within, IDA PMID:15743908
- Slamf1 (signaling lymphocytic activation molecule family member 1): acts upstream of or within, IMP PMID:22493499
- Blvra (biliverdin reductase A): acts upstream of or within, IMP (occurs in liver) PMID:27738106
- S100a1 (S100 calcium binding protein A1): acts upstream of or within, IMP (has input Atpaf1) PMID:17438143
- Fam3c (FAM3 metabolism regulating signaling molecule C): acts upstream of or within, IMP PMID:37226685
- Lep (leptin): acts upstream of or within, IMP PMID:23413430
- Lyset (lysosomal enzyme trafficking factor): acts upstream of or within, IMP PMID:36074821
- Hif1a (hypoxia inducible factor 1, alpha subunit): acts upstream of or within, IMP (regulates catalytic activity) PMID:15328538
- Trex1 (three prime repair exonuclease 1): acts upstream of or within, IMP PMID:23160154
- Sh3bp4 (SH3-domain binding protein 4): involved in, ISS; ISO
- Ap3b1 (adaptor-related protein complex 3, beta 1 subunit): acts upstream of or within negative effect, IMP (has input Akt1) PMID:31272455
